Organism: Homo sapiens
Source: Harmonizome dataset GeneSigDB Published Gene Signatures
Set type: PubMedID
Association: gene-PubMedID associations by PubMedID of publication reporting gene signature
Measurement: association by data aggregation

Genes (9):
SLC22A3, DLG3, NDRG1, ADGRL1, ITGA2B, TIMP2, RBPMS, MUC13, DACH1

Gene list: 18397756-TableS3b
Study: PMID:18397756
Link: http://genesigdb.org/genesigdb/signaturedetail.jsp?signatureId=18397756-TableS3b
